Transcription factor: Nr3c1 (nuclear receptor subfamily 3, group C, member 1)
Species: Mus musculus
Database: DoRothEA
Confidence scale: A (highest, curated) to E (lowest, predicted from motifs or co-expression)

Confidence A, negative mode of regulation (7):
- Atf2 (activating transcription factor 2)
- Atp1b1 (ATPase, Na+/K+ transporting, beta 1 polypeptide)
- Bglap (bone gamma carboxyglutamate protein)
- Bglap2 (bone gamma-carboxyglutamate protein 2)
- Bglap3 (bone gamma-carboxyglutamate protein 3)
- Cdk6 (cyclin dependent kinase 6)
- Ets1 (Ets proto-oncogene 1, transcription factor)

Confidence A, positive mode of regulation (4):
- Rln1 (relaxin 1)
- Nr1i3 (nuclear receptor subfamily 1, group I, member 3)
- Scnn1a (sodium channel, nonvoltage-gated 1 alpha)
- Cald1 (caldesmon 1)
